# UFC1

Organism: Homo sapiens
Source: miEAA, NPInter mature

microRNAs (3):
- hsa-miR-18a-3p
- hsa-miR-744-3p
- hsa-miR-874-3p
